SMIM7 (Homo sapiens): relations recorded in curated interaction databases

SMIM7 interacts with CHRM4 (IntAct/BioGRID) [PMID 28298427]; DRD2 (IntAct/BioGRID) [PMID 28298427]; ELAVL1 (BioGRID) [PMID 19322201]; HNF4A (BIND) [PMID 14988562].